polysaccharide binding
Arabidopsis thaliana, Gene Ontology annotations

Binding to a polysaccharide, a polymer of many (typically more than 10) monosaccharide residues linked glycosidically.

Identifier: GO:0030247
Parent terms: is a carbohydrate binding
Child terms with annotated genes: (1->3)-beta-D-glucan binding (6); heteropolysaccharide binding (5); galacturonan binding (2); starch binding (12)
Aspect: molecular function
Evidence codes: IDA direct assay; IEA electronic annotation; ISS sequence or structural similarity; TAS traceable author statement

Genes annotated directly (11):
- AT1G27070 (5'-AMP-activated protein kinase-like protein): enables, IDA PMID:28684429
- AT3G26380 (Melibiase family protein): enables, IDA PMID:28981776
- AT5G39790 (PROTEIN TARGETING TO STARCH (PTST)): enables, IDA PMID:19038037; IDA PMID:25710501
- E13L3 (glucan endo-1,3-beta-glucosidase-like protein 3): enables, IDA PMID:19223515
- PDCB1 (plasmodesmata callose-binding protein 1): enables, IDA PMID:19223515
- PDCB3 (plasmodesmata callose-binding protein 3): enables, ISS PMID:19223515
- PDCB4 (plasmodesmata callose-binding protein 4): enables, ISS PMID:19223515
- PDCB5 (plasmodesmata callose-binding protein 5): enables, ISS PMID:19223515
- POM1 (Chitinase family protein): enables, IDA PMID:22327741
- SEX4 (dual specificity protein phosphatase (DsPTP1) family protein): enables, IDA PMID:16623901
- SOS5 (Fasciclin-like arabinogalactan family protein): enables, TAS PMID:12509519

Genes annotated directly: enables, IEA (41):
- WAK3 (wall associated kinase 3)
- WAK5 (wall associated kinase 5)
- AT1G67000 (Protein kinase superfamily protein)
- AT1G66940 (kinase-like protein)
- WAK4 (wall associated kinase 4)
- AT5G36001 (RING/U-box superfamily protein)
- WAKL2 (wall associated kinase-like 2)
- AT1G19390 (Wall-associated kinase family protein)
- AT1G25390 (Protein kinase superfamily protein)
- AT2G46493 (RING/U-box superfamily protein)
- AT2G46495 (RING/U-box superfamily protein)
- AT1G66880 (Protein kinase superfamily protein)
- AT3G17350 (wall-associated receptor kinase carboxy-terminal protein)
- AT1G18390 (Serine/Threonine kinase family catalytic domain protein)
- AT1G66910 (Protein kinase superfamily protein)
- WAKL1 (wall associated kinase-like 1)
- AT1G69910 (Protein kinase superfamily protein)
- WAKL10 (WALL ASSOCIATED KINASE (WAK)-LIKE 10)
- WAKL5 (wall associated kinase-like 5)
- AT1G66930 (Protein kinase superfamily protein)
- AT5G38260 (Protein kinase superfamily protein)
- AT1G16260 (Wall-associated kinase family protein)
- WAKL6 (wall associated kinase-like 6)
- AT4G31110 (Wall-associated kinase family protein)
- AT1G10380 (Putative membrane lipoprotein)
- AT2G46850 (Protein kinase superfamily protein)
- AT1G17910 (Wall-associated kinase family protein)
- AT5G38250 (Protein kinase family protein)
- WAK1 (cell wall-associated kinase)
- AT1G11915 (wall-associated receptor kinase galacturonan-binding protein)
- AT2G25410 (RING/U-box superfamily protein)
- AT5G38210 (Protein kinase family protein)
- AT2G46494 (RING/U-box superfamily protein)
- AT5G38240 (Protein kinase family protein)
- AT5G53110 (RING/U-box superfamily protein)
- WAK2 (wall-associated kinase 2)
- WAKL4 (wall associated kinase-like 4)
- AT5G50290 (wall-associated receptor kinase galacturonan-binding protein)
- AT1G67025 (wall-associated receptor kinase carboxy-terminal protein)
- AT1G66920 (Protein kinase superfamily protein)
- AT1G69730 (Wall-associated kinase family protein)

Genes annotated directly: enables, ISS (33):
XTH32 XTH15 XTH6 XTH21 XTH5 XTH13 XTH28 XTH10 XTH31 TCH4 XTH11 XTH20 XTH24 XTH33 XTH29 XTH3 XTH4 XTH26 XTH30 XTH9 XTH25 XTH2 XTH17 XTH8 EXGT-A3
XTH19 XTH1 XTH18 XTH12 XTH7 XTH14 XTH16 XTR6

Further genes annotated to more specific terms (14):
ARD3, AT1G42430, AT2G23450, AT3G55760, AT5G01260, AT5G59660, CRB, DPE2, F2KP, LSF2, PDLP7, PWD, RNEE/G, SS3
